Organism: Mus musculus
Source: miEAA, miRTarBase mature

microRNAs (3):
mmu-miR-16-5p, mmu-miR-195a-5p, mmu-miR-497a-5p

microRNA set: Ccne1
